ALOISINE A
Homo sapiens, Probes & Drugs

Targets (4):
- CDK5 (cyclin dependent kinase 5): inhibitor; biochemical pActivity 6.8
- GSK3A (glycogen synthase kinase 3 alpha): inhibitor; biochemical pActivity 6.3
- CDK2 (cyclin dependent kinase 2): inhibitor; biochemical pActivity 6.92
- CDK1 (cyclin dependent kinase 1): inhibitor; biochemical pActivity 6.82
